Organism: Rattus norvegicus
Source: Rat Genome Database disease ontology annotations
Evidence codes: ISO sequence orthology

Genes annotated directly (1):
- Fgf20 (fibroblast growth factor 20): ISO from OMIM; ISO from ClinVar PMID:25741868

Disease: Renal Hypodysplasia/Aplasia 2
Identifier: DOID:9005509
Synonyms: FGF20-RELATED CONDITION; RHDA2
Parent terms: is a renal agenesis
